Structure: endometrium epithelium
Species: Mus musculus
Database: Alliance of Genome Resources curated wild-type expression
Identifier: EMAPA:35307
Parent terms: is a uterus epithelium; part of endometrium
Child terms with annotated genes: endometrium glandular epithelium (45); endometrium luminal epithelium (46)
Aspect: anatomical structure

Genes expressed here (36):
- Nid1 (nidogen 1): (TS28, RNA in situ) PMID:8286607
- Cdh1 (cadherin 1): (TS28, immunohistochemistry) PMID:17011554; (TS28, immunohistochemistry) PMID:3884348; 2 more
- Pdgfb (platelet derived growth factor subunit B): (TS28, immunohistochemistry) PMID:7588258
- Fgl2 (fibrinogen-like protein 2): (TS28, immunohistochemistry) PMID:14742694
- Fgf9 (fibroblast growth factor 9): (TS28, RNA in situ) PMID:10474167
- Pdgfa (platelet derived growth factor, alpha): (TS28, immunohistochemistry) PMID:7588258; (TS28, RNA in situ) PMID:7588258
- Tgfb2 (transforming growth factor, beta 2): (TS28, RNA in situ) PMID:1373953
- Stc1 (stanniocalcin 1): (TS28, RNA in situ) PMID:11306181
- Msx1 (msh homeobox 1): (TS28, RNA in situ) PMID:1353971
- Crebzf (CREB/ATF bZIP transcription factor): (TS28, immunohistochemistry) PMID:24325733
- Slc40a1 (solute carrier family 40 (iron-regulated transporter), member 1): (TS28, knock-in reporter)
- Inhba (inhibin beta-A): (TS28, immunohistochemistry) PMID:17071781
- Hspg2 (perlecan (heparan sulfate proteoglycan 2)): (TS28, immunohistochemistry) PMID:9142982
- Tdg (thymine DNA glycosylase): (TS28, RNA in situ) PMID:9794235
- Tgfbr1 (transforming growth factor, beta receptor I): (TS28, knock-in reporter)
- Gabrp (gamma-aminobutyric acid type A receptor subunit pi): (TS28, knock-in reporter)
- Pdgfra (platelet derived growth factor receptor, alpha polypeptide): (TS28, immunohistochemistry) PMID:7588258
- Pthlh (parathyroid hormone-like peptide): (TS28, RNA in situ) PMID:8840192
- Lmo4 (LIM domain only 4): (TS28, immunohistochemistry) PMID:15805422; (TS28, knock-in reporter) PMID:15805422
- Cd2ap (CD2-associated protein): (TS28, immunohistochemistry) PMID:18177421
- Mapkapk2 (MAP kinase-activated protein kinase 2): (TS28, knock-in reporter)
- Adipor2 (adiponectin receptor 2): (TS28, knock-in reporter)
- Ctnnb1 (catenin beta 1): (TS28, immunohistochemistry) PMID:17011554
- Celsr2 (cadherin, EGF LAG seven-pass G-type receptor 2): (TS28, knock-in reporter)
- Vangl2 (VANGL planar cell polarity 2): (TS28, immunohistochemistry) PMID:19363157
- Ppm1g (protein phosphatase 1G (formerly 2C), magnesium-dependent, gamma isoform): (TS28, knock-in reporter)
- Pdgfrb (platelet derived growth factor receptor, beta polypeptide): (TS28, immunohistochemistry) PMID:7588258
- Cxadr (coxsackie virus and adenovirus receptor): (TS28, immunohistochemistry) PMID:27226313
- Mmp7 (matrix metallopeptidase 7): (TS28, RNA in situ) PMID:7579699
- Cxcl14 (C-X-C motif chemokine ligand 14): (TS28, RNA in situ) PMID:19626669
- Trim25 (tripartite motif-containing 25): (TS28, RNA in situ) PMID:7592654
- Gsk3b (glycogen synthase kinase 3 beta): (TS28, knock-in reporter)
- Fzd10 (frizzled class receptor 10): (TS28, knock-in reporter)
- Lamb1 (laminin B1): (TS28, RNA in situ) PMID:8286607
- Fn1 (fibronectin 1): (TS28, immunohistochemistry) PMID:376373
- Pam16 (presequence translocase-asssociated motor 16): (TS28, immunohistochemistry) PMID:12704206

Further genes annotated to more specific terms (47):
Pgr Crebrf Emp2 Tmprss6 Nrg4 Sox17 Fasl Tgfbr2 Plcb1 Ly6a Hoxa11 Mtmr2 Ptges Pde11a Tbx3 Mt1 Efna3 Efna1 Inhbb Fgf2 Hsd17b2 Limk2 Epha2 Tjp1 Bysl
Hoxc9 Kremen1 Adh1 Oprm1 Hoxa10 Esr1 Cd248 Gaa Epha4 Psap Tpbg Yy1 Vegfa Wnt7a Ghrl Dkk1 Atp6v0a4 Epha1 Hpn Hectd1 Pik3ip1 Wnt4
